Organism: Homo sapiens
Source: Enrichr library Jensen COMPARTMENTS
Set type: proteins located in a subcellular compartment
Resource: http://compartments.jensenlab.org/

Genes (66):
18S, 28S, ADAR, AP1M2, AP2M1, C1orf210, C1QBP, CBS, COIL, CTCFL, DCAF13, DDX21, DEDD, DHX9, DKC1, DNASE1, FBL, FGF10, FGF3, GNL3, ISG20, ITGA2, KNOP1, KRIT1, MAGED2,
MDK, MTAP, NHP2, NOL10, NOLC1, NOP10, NOP2, NPB, NPM1, NUCLEOLIN, ODF2, PHF6, POLI, POP4, PRNA, PSAT1, PWP2, RAD17, RARRES1, RNASE1, RPP38, RPS13, RRP1, SNOR1, SNORD49A,
SNU13, SRSF2, SUMO1, SUMO2, TAF1B, TBL3, TOP1, UBTF, URB1, URB2, UTP15, UTP18, UTP4, WDR43, WDR46, WRAP53

Gene set: Dense fibrillar component
